# microtubule minus-end

Organism: Arabidopsis thaliana
Source: Gene Ontology annotations
Aspect: cellular component
Evidence codes: IDA direct assay

The end of a microtubule that does not preferentially grow (polymerize).

Genes annotated directly (1):
- CSI1 (binding protein): located in, IDA PMID:22294619

Identifier: GO:0036449
Synonyms: microtubule minus end
Parent terms: is a microtubule end
